Organism: Rattus norvegicus
Source: Gene Ontology annotations
Aspect: molecular function
Evidence codes: IBA biological aspect of ancestor; IEA electronic annotation; ISO sequence orthology; ISS sequence or structural similarity

Genes annotated directly (7):
- Mrpl58 (mitochondrial ribosomal protein L58): enables, IEA
- Mtrfr: enables, IEA
- Etf1: enables, IEA; ISO
- Mtrf1: enables, IEA
- Gspt1 (G1 to S phase transition 1): enables, IBA; IEA; ISO
- Gspt2 (G1 to S phase transition 2): enables, IBA; IEA; ISO
- Mtrf1l: enables, IEA; ISS; ISO

GO term: translation release factor activity
Involved in catalyzing the release of a nascent polypeptide chain from a ribosome.
Identifier: GO:0003747
Parent terms: is a translation termination factor activity
Child terms with annotated genes: translation release factor activity, codon specific (3); translation release factor activity, codon nonspecific (1)
